Gene set: CCDC93
Species: Homo sapiens
Database: Enrichr library BioPlex 2017
Set type: proteins that physically interact with the named protein or belong to its complex
Resource: http://bioplex.hms.harvard.edu/

Genes (14):
- CCDC22 (CCC complex scaffolding subunit CCDC22)
- COMMD1 (copper metabolism domain containing 1)
- COMMD10 (COMM domain containing 10)
- COMMD2 (COMM domain containing 2)
- COMMD3 (COMM domain containing 3)
- COMMD4 (COMM domain containing 4)
- COMMD6 (COMM domain containing 6)
- COMMD8 (COMM domain containing 8)
- DENND10 (DENN domain containing 10)
- FAM167A (family with sequence similarity 167 member A)
- JADE2 (jade family PHD finger 2)
- KIF2B (kinesin family member 2B)
- LTBR (lymphotoxin beta receptor)
- VPS29 (VPS29 retromer complex component)
